microRNA set: Pik3cd
Species: Mus musculus
Database: miEAA, miRTarBase mature

microRNAs (1):
mmu-miR-9-5p
